Organism: Mus musculus
Source: RegNetwork

Targets (2):
Smad1, Smad2

Regulator: Zfp128 (zinc finger protein 128)
